# Pdgfra-Associated Chronic Eosinophilic Leukemia

Organism: Homo sapiens
Source: Enrichr library DisGeNET
Set type: genes associated with a disease
Resource: https://www.disgenet.org

Genes (15):
ABL1, BCR, CCDC88C, CDK5RAP2, FIP1L1, IL5, JAK2, KIT, NELL2, NRP2, OSM, PCM1, PDGFRA, PDGFRB, SIGLEC8
